unchar-10 iModulon
Salmonella enterica Typhimurium LT2, iModulonDB, dataset core

Category: Uncharacterized
Method: independent component analysis of an RNA expression compendium
Expression variance explained: 0.12%

Member genes:
- ushA (STM0494): UDP-sugar hydrolase 5'-nucleotidase [Nucleotide transport and metabolism]
- STM0952: putative transcriptional regulator, lysR family [Transcription]
- STM1554: putative coiled-coil protein
- STM1555: putative transcriptional regulator [Transcription]
- STM2005: putative endoprotease
- purG (STM2565): phosphoribosylformylglycinamidine synthetase [Nucleotide transport and metabolism]
- STM2624: Gifsy-1 prophage protein [Carbohydrate transport and metabolism]
- STM2625: Gifsy-1 prophage protein [Replication, recombination and repair]
- STM2627: Gifsy-1 prophage protein
- STM2746: putative excinuclease ATPase subunit [Function unknown]
- STM2747: putative cytoplasmic protein [Function unknown]
- rtcB (STM3519): putative cytoplasmic protein [Function unknown]
- soxS (STM4265): transcriptional activator of superoxide response regulon [Transcription]
- STM4313: putative cytoplasmic protein [Secondary metabolites biosynthesis, transport, and catabolism]
- STM4315: putative AraC-type DNA-binding domain-containing protein [Transcription]
- hsdS (STM4524): specificity determinant for hsdM and hsdR [Defense mechanisms]
